Organism: Mus musculus
Source: miEAA, miRWalk GO mature

microRNAs (3):
mmu-miR-124-3p mmu-let-7b-5p mmu-miR-466l-3p

microRNA set: GO0032695 negative regulation of interleukin 12 production
